# mesenchymal to epithelial transition

Organism: Homo sapiens
Source: Harmonizome dataset GO Biological Process Annotations
Set type: biological process
Association: gene-biological process associations from curated gene annotations
Measurement: association by literature curation

A transition where a mesenchymal cell establishes apical/basolateral polarity, forms intercellular adhesive junctions, synthesizes basement membrane components and becomes an epithelial cell. (Gene Ontology, GO_0060231)

Genes (16):
BASP1 BMP4 CITED1 CTNNB1 FZD7 GATA3 GDNF GREM1 PAX2 PAX8 SALL1 SIX2 SMO TCF15 WNT4 WT1

Link: http://amigo.geneontology.org/amigo/term/GO:0060231
